Organism: Homo sapiens
Source: miEAA, miRBase Seed family mature

microRNAs (1):
- hsa-miR-4299

microRNA set: CUGGUGA
